# ZK 164015

Organism: Homo sapiens
Source: DSigDB
Evidence: PubChem bioassay activity

Targets (2):
- CYP3A4 (cytochrome P450 family 3 subfamily A member 4): Potency 0.631 uM
- MAPK1 (mitogen-activated protein kinase 1): Potency 14.1254 uM
